Organism: Drosophila melanogaster
Source: FlyBase gene groups

Members (3):
- CG1544 (uncharacterized protein)
- CG5214 (uncharacterized protein)
- Dld

Gene group: Oxoadipate dehydrogenase complex (OADHC)
Identifier: FBgg0001961
Parent terms: subgroup of Mitochondrial alpha-ketoacid dehydrogenase complexes (MKDC)
